# Testicular Regression Syndrome

Organism: Homo sapiens
Source: Harmonizome dataset DisGeNET Gene-Disease Associations
Set type: disease
Association: gene-disease associations curated from genetic association studies
Measurement: genetic association by data aggregation from genome-wide association and other genetic association studies

Genes (36):
AKT1, CNR1, DBP, DHX37, DICER1, DISC1, DMRT3, DSP, EGFLAM, FGF9, GATA4, GSTK1, GSTM1, GSTT1, HPGDS, HTR2A, HTR3A, HTR4, MAP3K1, NES, NR0B1, NR5A1, OPN4, SLC6A3, SLC6A4,
SLC7A10, SLCO6A1, SOX9, SPART, SRY, UFD1, VAMP7, VEGFA, WT1, WWOX, ZFPM2

Link: https://www.disgenet.org/browser/0/1/0/C0266427
